# Top 500 down genes for COVID-19 mild disease in human NK cells from GSE165461

Organism: Homo sapiens
Source: Enrichr library COVID-19 Related Gene Sets 2021
Set type: gene sets from coronavirus studies: infection signatures, host interactors and screen hits
Resource: https://maayanlab.cloud/covid19/

Genes (491):
AARS1, ABHD18, ABHD6, ACAD10, ACAD9, ACBD4, ACSL5, ACTG1, ADGRG5, ADGRL1, ADHFE1, AFF3, AHCYL1, AHNAK, ALAD, AMPD2, ANGPT2, ANKRD26, ANKS3, APBB1IP, ARAP3, ARFIP1, ARHGAP18, ARHGAP19, ARHGAP33,
ARK2C, ARL17B, ARMC6, ARSG, ASCL2, ASH2L, ATG5, ATP10A, ATP10D, ATP2B4, ATPAF1, B3GALT4, BATF, BCAS3, BCLAF3, BIN2, BLOC1S3, BOD1, BOP1, BTBD2, BTBD6, BTF3L4, BTRC, C1RL, CALHM2,
CAMTA2, CAPZB, CARMIL3, CARNMT1, CASP6, CCDC127, CCDC136, CCDC92, CCL3, CCM2, CD160, CD1C, CD244, CD300A, CD53, CDIPT, CDK2AP2, CENPB, CENPH, CFAP298, CHCHD4, CHCHD5, CHMP5, CISD1, CLCN3,
CLDND2, CLOCK, CLSTN1, CMKLR1, CMTM7, CNDP2, CNR2, CNTROB, COA5, COLGALT2, COMMD1, COMTD1, COPS5, CPNE3, CPQ, CPSF1, CPSF2, CRACR2A, CRADD, CROCC, CSKMT, CSTF3, CTDSP1, CTNNBIP1, CTSO,
CX3CR1, CXCR1, CXCR2, CYP4V2, CYTH2, DCK, DCTN1, DDX3Y, DENND1A, DERA, DESI1, DGKK, DHTKD1, DNAL4, DNASE1, DNPH1, DPAGT1, DPH2, DRAXIN, DROSHA, DTX3, DTYMK, DUSP23, DYNLL1, E2F3,
E4F1, EFNB1, EIF1AY, EIF2B4, EIPR1, EMG1, ENO2, ENOX2, ENTREP3, ERCC6L2, ERV3-1, ESRP2, ESYT1, ETFBKMT, EXOSC3, F8A1, FAIM, FAM229A, FAM8A1, FARS2, FASTKD1, FCHO2, FCMR, FCRL3, FGGY,
FGR, FLAD1, FMNL3, G6PD, GALNT7, GANC, GATD1, GCLM, GCNA, GEMIN5, GFOD2, GIMAP1, GIMAP4, GIMAP6, GIMAP8, GLRX, GLRX2, GNAL, GNLY, GOPC, GPATCH11, GPD1L, GPKOW, GPR22, GPSM2,
GRK6, GTF2A1, GYS1, HACE1, HDGFL2, HEATR5A, HEMK1, HERC4, HIC1, HK1, HOXB2, HOXB3, HPF1, HS1BP3, HSCB, HSPA1L, HSPBAP1, HVCN1, IDH3A, IFFO1, IFITM2, IFNAR2, IFT27, IFT52, IKZF2,
INTS6L, IPMK, ITGA6, ITPRIPL1, JAKMIP2, JMJD8, JPT2, JRK, KCNJ1, KCTD7, KDM5D, KIAA0586, KIZ, KLF8, KLHDC2, KLRC1, KLRD1, KNTC1, KRI1, LCP1, LDAH, LDLRAP1, LIMA1, LIX1L, LMAN2L,
LPXN, LRFN1, LRIF1, LRRC27, LRRC28, LRRC61, LRRC8D, LSM10, LTB, MAML3, MANEA, MAP1B, MAP2K6, MAP4K2, MAPK8IP3, MAPT, MBNL1, MCRIP2, MED22, MEMO1, MEN1, METTL2A, MFNG, MGMT, MGST3,
MIS18A, MKNK1, MMAB, MOCS2, MOGS, MPV17, MRPL32, MRPL34, MS4A1, MSANTD2, MTFR1L, MTG1, MTMR2, MVB12A, MYPOP, MZT1, N4BP2, NAALADL1, NABP2, NAGLU, NAPA, NAXD, NBR1, NCOA5, NCR1,
NCR3, NDUFB5, NDUFB6, NHLRC2, NIPA2, NIPSNAP3A, NLRP7, NR3C2, NRM, NSG1, NSUN6, OCEL1, OGFOD3, OGG1, P2RX7, PANK4, PAOX, PARP16, PCNX4, PCSK5, PCYOX1L, PDE6D, PDGFRB, PDZD4, PF4,
PGAM5, PHKA2, PIDD1, PIGB, PIGG, PKNOX1, PLCH2, PLEK, PLEKHG3, POLD2, POLR3K, POP5, POU2F2, POU5F2, PPAN, PPID, PPP1R18, PPP2R2B, PRAG1, PRF1, PRH1, PRPSAP1, PRR5, PRR5L, PRR7,
PSD4, PSEN2, PTCD1, PTCD2, PTCH1, PTGER2, PUS10, PWWP3A, PXMP4, PYCR2, QDPR, RAB10, RABL2A, RAC2, RAD52, RASSF4, RASSF7, RCC1L, RETSAT, REXO2, RFX3, RGS14, RIC8B, RIPOR2, RNASEH2C,
RNF144A, RPS4Y1, RPS6KA4, RRP36, RSAD1, RUNDC3B, S100B, S1PR4, SAMD9L, SDHAF2, SEMA4B, SEMA7A, SERGEF, SETD6, SHISAL2A, SIGMAR1, SIM2, SKAP2, SLC17A9, SLC24A1, SLC25A13, SLC25A20, SLC26A2, SLC27A4, SLC35B2,
SLC35B3, SLC35E3, SLC38A10, SLC38A9, SLC39A11, SLC67A1, SLF2, SLFN12, SMIM14, SMIM8, SNAPC3, SNX25, SPIN4, SPINDOC, SPN, SPTSSA, SSBP2, SSR3, ST3GAL3, ST6GAL1, STAMBP, STAR, STING1, STN1, STX2,
SULT1B1, SV2A, SYNE1, SYTL1, TATDN1, TBC1D19, TBC1D25, TBC1D32, TCEA2, TESPA1, TEX2, TEX261, TGFB3, THAP6, THEM6, THRA, TIMMDC1, TMA16, TMEM101, TMEM106B, TMEM129, TMEM216, TMEM229B, TMEM250, TMEM266,
TMEM273, TMEM60, TNFAIP8, TOE1, TOMM40, TRAF3IP3, TRIM27, TRIM35, TRIM66, TRIP4, TRIT1, TRMT1L, TRPV2, TSPAN32, TTC13, TTC39B, TUBD1, TUT1, TXNIP, TYW1B, UBE2D1, UBE3D, UBXN2B, USP21, USP27X,
USP9Y, UTY, VAMP1, VAMP4, VASP, VCL, VMA21, VPS26B, VPS45, WBP1L, XBP1, XPNPEP1, YDJC, ZC4H2, ZCCHC24, ZCWPW1, ZDHHC13, ZFP14, ZFY, ZFYVE26, ZNF248, ZNF25, ZNF266, ZNF277, ZNF319,
ZNF439, ZNF441, ZNF461, ZNF512, ZNF518B, ZNF600, ZNF692, ZNF75D, ZNF785, ZNF792, ZNF793, ZNF808, ZNF831, ZNF841, ZNF879, ZSCAN29

Study: GSE165461
